Organism: Caenorhabditis elegans
Source: Alliance of Genome Resources disease annotations
Evidence codes: IEA electronic annotation

Associated genes (1):
- let-2 (Collagen alpha-2(IV) chain): implicated via orthology, IEA based on COL4A2 (Hsa)

Disease: autosomal dominant brain small vessel disease 2A
A brain small vessel disease characterized by variable neurologic impairment resulting from disturbed vascular supply that leads to cerebral degeneration that has material basis in heterozygous mutation in COL4A2 on chromosome 13q34.
Identifier: DOID:0112314
Synonyms: BSVD2; Gould syndrome 2; POREN2; porencephaly 2
Parent terms: is a autosomal dominant disease; is a porencephaly; is a brain small vessel disease
